# Chronic Cholecystitis

Organism: Homo sapiens
Source: Harmonizome dataset DisGeNET Gene-Disease Associations
Set type: disease
Association: gene-disease associations curated from genetic association studies
Measurement: genetic association by data aggregation from genome-wide association and other genetic association studies

Genes (15):
GDF9 ALDH1A1 TP53 FOS CDKN2A CDH1 MCAM S100A9 MSI1 BCL2 VEGFC MAPK3 HS3ST2 S100A8 VEGFA

Link: https://www.disgenet.org/browser/0/1/0/C0085694
